Organism: Homo sapiens
Source: GTRD 20.06 (part 1 of 3)
Method: at least one ChIP-seq meta-cluster of the factor in the promoter, -1000 to +100 bp from the transcription start site

Bound genes (8085):
PPP1R16B, PRPF8, ST3GAL5, MIR4482, EIF3M, ENSG00000253695, ZNF778, TFRC, FOXJ3, MOAP1, MELTF-AS1, RAD21-AS1, FOXO1, FBXO24, PPIL4, NBEAL1, DUSP16, JMJD6, GFI1, EIF1B, SLC43A2, AC048341.2, RTKN, NABP1, AC010654.1,
HAT1, SLC25A23, KATNA1, MEIOB, TMEM254, KCTD3, TPD52L2, AL359397.1, MDK, SPIN4, NR1H2, PIAS2, NUS1, RGS10, TSPAN12, ZNF217, ZNF84, RHOC, RRP7BP, ENTPD1-AS1, PRDM11, PTGES2, PITX1, GGA3, MICA,
TTLL5, NDE1, CCT7, CACNB3, RTL8A, NCOR1, TSPAN7, RABGAP1L-DT, DGAT2, FAM114A1, SLC35C1, ZNF396, CYP46A1, SYCE2, USP14, ZC3H7A, PRPF3, MAGEF1, HK1, AC015813.4, HEXA-AS1, CCNI, RIOX2, SS18, TXN2,
UBE2D3, ENSG00000271119, RNFT1, EBLN3P, KIAA1143, FAF1, EZR-AS1, RN7SL2, C2CD2L, BTBD1, RNF7, RHBDD1, AC006449.6, MED4, TESMIN, MLLT1, CFAP43, GNA15-DT, H2BC5, BOD1, AC005828.4, ABHD14A-ACY1, DNAJC11, AC073314.1, FAM78B,
FOXRED2, TXNDC12, TMEM18, ENSG00000274874, DEDD2, LRP4-AS1, DLGAP4, SRRD, ENSG00000227492, FBXO28, IQSEC1, UBE2I-AS1, ARHGEF25, SGSM1, SMARCA2, REV1, CMPK2, RPL7AP83, SLC6A9, PTPN4, GSTO1, AC099811.5, FLNC-AS1, SSR1, GATA6-AS1,
CSRP1-AS1, ANKFY1, PAQR9, PITPNA, MRM3, DUSP4, ZNF70, RPL23AP82, ENSG00000231747, ZNF746, RALGPS2, AC092807.3, MTUS2, INTS3, VARS2, USP38, AFG2A, ZNF879, AC112219.2, SH3KBP1, POLE, PCNA, C2orf69, MYPOP, IL1RAP,
RNH1, AC007029.1, TANC1, YOD1, LOC105370103, TMEM50B, IL9R, NEK1, BRPF3, EIF2D, ENSG00000149557, CRCP, COQ10A, ZCRB1, HADH, LRATD1, PGAP3, HABP4, PGBD1, AL138966.2, ZFAS1, MIR4729, HSF2BP, Y_RNA, ACVR2A,
AC104564.3, RAD51C, SNX8, PCGF3, UBL4A, MAFG, ENSG00000176124, YARS1, ANKRD12, ENO3, LOC124902629, PIPOX, PLA2G6, UBXN6, SUPT4H1, ZNF770, LRRC14, SPHK2, SLC27A1, PTEN, FLII, AP000692.2, BLOC1S4, ERI2, SNRNP25,
STAU2, DOCK11, MYSM1, NEMP1, ENSG00000273674, CFAP58, UBXN2B, ZDHHC18, OSBPL11, RHOBTB1, STC2, CLPX, FUNDC2, TYK2, MMAB, H2AC7, PI16, PELI2, FMC1-LUC7L2, PDPK1, SLC71A1, FAU, ZNF239, CPPED1, QTGAL,
ZNF428, ECI2-DT, AL592295.4, ZNF219, RCE1, AC073957.1, MEX3A, ENSG00000271888, DYNLL1, AFG3L2, ANO10, PIP5K1C, TRIR, ENSG00000282840, VIM, ARHGAP29, HOOK2, SKAP2, KCNT1, MXD4, JADE2, FGF9, ENSG00000250222, RNASEH2B, DDOST,
RNF168, PKN3, KIF5A, TIMM21, AFTPH, TFB1M, RCC1L, VIM-AS1, GABARAP, HLTF-AS1, RCAN3, ATXN1L, THNSL1, F8, ZBTB44, GRINA, PI4K2B, ENSG00000260874, LMNB1-DT, LIN7B, COQ8B, OAS3, UNKL-AS1, GGACT, SQSTM1,
ZDHHC4, H2BC21, PPP1R14B-AS1, AC074212.1, SENP8, ENSG00000225173, MEF2C, ARAP1, ENSG00000198106, IL6R, DGAT1, METTL2B, CALCOCO2, ASB16-AS1, RINT1, SCAMP2, SERINC3, ENSG00000268858, LAMP2, ACKR2, CIAO3, MFAP3, ZMAT3, HCG18, ENSG00000141979,
DHX15, FMNL3, ENSG00000234117, CACTIN, SP1, UBAC1, SORBS1, GTPBP8, CDC45, RPS6KA4, FAM86B3P, SNX1, ENSG00000237004, FILIP1L, DNAJC19, HPN, POLG2, MFSD8, AFMID, AGAP3, EI24, TBX18, AL354892.1, RAB35, PTS,
SAMD13, VRK3, BABAM2, ZNF10, ELOVL6, CTTNBP2, MROH6, COPS8-DT, PRKCG, CLDN14-AS1, AKAP10, SNX27, DDB1, ELP6, ENSG00000229666, TIMELESS, TEX14, HROB, ZNF500, ETV4, AGTRAP, PHF20, SRSF2, NIPSNAP2, MPND,
R3HCC1L, SMIM12, ALKBH2, DPP9, DEXI, CASC2, SOCS5, ICA1L, RBSN, RPL36, RHOBTB3, TMEM214, SPOUT1, LINC01569, LACTB2-AS1, CDC37L1-DT, PLEKHM3, ENSG00000256594, PTGES3, COCH, DNPEP, ENSG00000271099, MAP2, RCOR3, TTLL1,
CDC40, TBC1D5, CTSZ, LRBA, FNBP4, SIN3B, FUOM, PDSS1, CCDC136, USP6NL, CPQ, MINDY2-DT, ENSG00000279691, TMED5, IGF2BP3, LINC01816, SNN, DCAF11, TMEM92, PLA2G4E-AS1, AC073046.1, RNU6-1039P, VPS4A, EML2, FAM199X,
UBE2N, NFKBIA, ERCC6L2-AS1, PRPF19, NOD1, SLC25A32, CFLAR, OTUD1, PDXP-DT, LUZP1, PRAME-AS, RBBP7, ANKHD1-EIF4EBP3, TET3, DEPDC1B, AC024267.6, FOXN3-AS1, USP38-DT, LOC100506235, ENSG00000249262, AC137630.3, ATP7A, SFTA2, BRD7, DNAAF5,
DNAJB5-DT, SPOCK1, LDB1, MAPK6-DT, ZNF337, PLEC, MIR212, CBX8, MAGIX, LNC-LBCS, GLYR1, UNC45A, PLEKHA3, PLEKHM1P1, SAP25, LRIF1, S1PR2, MAPKAPK3, DGCR2, CRB1, MAN2B2, AC068790.3, CRIP2, EML3, TMEM263,
DIXDC1, ENSG00000233937, NDUFC2, WDR33, ENSG00000232273, TYRO3, RB1-DT, ZNF384, C7orf25, PPTC7, CARD9, SLC26A8, AC026691.1, VPS26A, MSH5-SAPCD1, AKT2, COA7, ACTB, DNAI7, TMEM126B, THYN1, TXNDC9, ENSG00000281501, ARHGAP22, DMTF1,
CREB1, ZNF358, TAPBP, PTPRA, MIR7155, AC002310.4, LOC105373888, ORC5, NR4A1, MLX, RN7SL525P, CELA2A, ADAT1, LRP6, PPM1K-DT, ENSG00000226200, CAV2-DT, ERFE, WDFY2, AL109945.1, IRF2, ENSG00000267618, TATDN2, AC010327.5, ADH5,
FLJ13224, ENSG00000279609, CCDC7, AC142472.1, ZNRF2, NTN3, ENSG00000176700, GTF2IRD1, NEK9, RIMKLB, CECR2, PTAR1, AF067845.5, SPA17, ENSG00000264668, KCNB1, AEBP2, C4orf46, GART, EFNB2, MAGI3, SLC25A42, CUL4A, ANKRD31, HMGN2,
KIF1C, DYNC1H1, VAMP2, LOC100419928, FBXL17, AC002456.1, PODXL, DRG2, IDH1-AS1, ALDH3B1, PKD2L2, MORF4L1, RPL35, ARRDC4, PDE4A, SERTAD2, NCOA4, ENSG00000273155, STIMATE-MUSTN1, NPRL3, SDAD1P1, GCN1, TMPRSS9, SPAG1, GAS2L1,
GRK6, AC005332.4, URB2, MIR6821, ENSG00000283143, SH3TC1, SPAG9, METRN, NFAT5, EMC1-AS1, MTDH, AC106028.2, NFATC2, LINC01558, ENSG00000186184, RPL39L, SAMD11, PPP1R3F, COPB1, ATG4A, LOC124903031, GNAI3, ZDHHC8BP, SPNS1, LINC01629,
AL137009.1, ENSG00000267765, PSEN2, RELB, ABCA2, ENSG00000271361, MED23, GUK1, NPHP4, VPS13C, PPIL3, PNPLA7, PXMP2, CCND1, LMNA, SYCE3, SRCIN1, UPF3A, H2BC26, HDHD5, LOC100128362, APOLD1, GDPD1, DNAJB6, CENPV,
CAMK2N2, HDAC11, ENSG00000236519, TBX6, UQCC3, ARHGEF2, VPS33B-DT, MED16, ZNF385A, RAB12, PPP1R3G, IQCN, SLC39A13, PCBP2, HK2, RAB24, STAT2, GPRC5C, GAREM2, CAND2, PTPN9, NIPSNAP3B, PEDS1-UBE2V1, C22orf46P, MANF,
ABHD3, JAKMIP1, PRKCQ-AS1, HNRNPU, BRD3, ETS2, NECTIN1, RNU2-52P, FOXD3, RGS16, BLMH, MAFK, NINJ2-AS1, CHCHD1, MSL3, FAM149B1, TMEM70, EDARADD, PJVK, AC090912.1, OXNAD1, MPPE1, ANXA4, ELMO3, SH2D2A,
SYDE2, TGILR, FKBP10, AC098934.4, BRME1, C5orf63, PHYHIP, KREMEN1, NACC2, FCHO1, ZFAND2A-DT, SPACA9, NAP1L1, SBDSP1, ENSG00000230084, ENSG00000272692, RNU6-1216P, SPRED2, LINC01347, GNPTAB, AHCTF1, XKR9, HNRNPUL2-BSCL2, BACE2, SS18L2,
KLHL5, PLD1, TOB1-AS1, SF3B2, ENSG00000203441, TFAP4, MFSD6, ANKRD11, SMYD5, DGAT2-DT, ENSG00000272205, AMN1, LINC01011, LINC02356, RPAP1, RBBP8, RPS6KA3, SLC41A1, EBPL, ENSG00000255292, ANGEL1, GYG1, STARD10, CD63, FERMT3,
SNX17, VDAC2, ALG9, LEF1-AS1, EMC6, JMJD1C, ACAP2, FANK1, ZBTB7A, RNU2-63P, UNC119, MIR1208, RSBN1L, MAFF, HSD17B10, TBL1XR1, MRM1, RCC2, TIRAP, PSMC5, NDUFC2-KCTD14, ALG12, ZNF143-AS1, ENSG00000255121, FKBP2,
CITED2, MAP4K3-DT, ANKS1B, DISP2, NAGA, AL139384.2, DRC8, PPP4R1, DNAI1, HOXC13, SAPCD2, MIR3188, INTS14, TRIM5, ACRBP, SNORA50C, PARD6B, UROS, CCDC137P1, STX18-AS1, HNRNPF, MASTL, NFATC1, PAQR8, ENSG00000232504,
CHPT1, LOC124906348, ECSIT, POLR2M, SUGT1P1, TPP2, PAQR9-AS1, KIF21A, ARMH3, CNOT10, COMMD2, THUMPD3-AS1, BRD2, GGT7, HNRNPR, AANAT, SPMIP8, GPR199P, KBTBD6, MYL4, CHCHD2, BAIAP2, ICAM2, ME1, SAP30-DT,
PBX2, DCXR-DT, ENSG00000259132, HPS3, LRRC28, ENSG00000267001, ENSG00000228175, PROSER1, TMBIM1, ARPP19, PPM1D, NFIL3, ENSG00000279140, GPX4, ERBB2, CARM1, FBXL8, CBLL1-AS1, MEF2C-AS1, LINC02028, KDELR3, GNG7, ATP1A1, AP000474.1, SANBR,
AL596094.1, PITPNB, ERG28, TRIM45, ENSG00000228288, SOX2-OT, AL359710.1, SLC2A1-DT, KLF3, MDC1, SNAPIN, VAMP7, AC064836.3, EAF2, SNRPG, ZNF26, BICRA, TMBIM4, A1BG, NDRG1, CNIH3, CBR1, HDGF, ENSG00000283352, YAF2,
ENSG00000272762, GMFB, PHF20L1, AC068724.1, PACC1, ATP6V1E2, SAP130, LARP1, GCATP1, ENSG00000261242, SAMD8, ZNF713, ABCF3, LRWD1, CCDC92, TICAM2, ILRUN, PLEKHM2, DLG2, SENP3, CARMIL3, POLR1F, B4GAT1, MIR4435-2HG, AC138466.1,
SARAF, MAP4K4, AC134772.1, DUSP3, CCDC6, MSL1, TSHZ1, CIC, CARHSP1, CAPN5, YY1, ENSG00000246877, MORN1, AL161937.1, LCOR, CDKN3, ZHX1, KCNH2, AL049796.1, TAF8, GCHFR, PRKAR2B, KLF1, ENSG00000115239, COX15,
VWA5A, SVIP, SUGCT, ITGB1BP1, SUMF2, BLTP2, LZTS3, STK38L, POLD1, CCDC34, RDX, SDHAP3, KIF4A, TSKU-AS1, CTSC, BORCS5, CELF1, SMG1P1, CDYL, METTL26, LMAN1, ENSG00000215447, HMBOX1, SOAT1, ENSG00000230641,
ENSG00000226819, MOB3C, ENSG00000232063, UBE2K, PIK3C2A, NOC3L, UNC5B, NACC1, SNX30-DT, ZNF697, MSANTD2-AS1, ENTPD3-AS1, ENSG00000273184, STK26, CDC37, LIG4, TOR1A, DMBX1, MGRN1, PPP2R2A, NUDT16L1, SLC9A1, SLC35F2, VSIR, SFT2D2,
GDF15, DNAL4, TUBB, LINC00629, RPIA, TRAF4, DIP2A, PPP1R15A, DKKL1, PRKN, RPL6, PRKCI, SIK3, ZNF641, PATZ1, HERC3, XPO7, HDAC1, EEA1, OTUD3, HAUS1, FBXO42, PPARGC1B, BTAF1, RFX7,
KISS1R, GAB1, CIAO1, TSC22D2, APP, AC126175.2, ENSG00000261553, CDC42EP1, AP4B1, DENND2B, SLC41A2, SNAP23, B4GALT4, ACTN1-DT, AL118558.3, RRP36, BCRP8, MPHOSPH6, P4HB, CHUK, PCBP1, SEC11C, SLC25A51, SLC33A2, ABCD3,
GPR85, XPOT, RHOQ, CCDC85C, RHOT1, RIPK1, HIBADH, AC069213.1, LBR, SLC18B1, DLG1, AL451085.1, SBK1, PNPT1, CREBZF, SMG9, FOCAD-AS1, ENSG00000250264, EPHX2, ATF7, MRPL44, DENND4A, DNAJC25-GNG10, AC004854.2, ZFP36L1,
DGCR6L, AC022146.2, HUWE1, MAPK11, SIRT3, AFG1L, BEND3, TLCD3B, NAPEPLD, ERI1, AC104662.2, AC015912.3, CALM1, ENSG00000277782, CDK14, SRD5A3, AC242426.3, CP, LRP3, SYNGR2, UPP1, DNAAF3, PITX3, ERVK3-1, PBLD,
TTC19, EIF4G1, AP4M1, BCKDK, RIBC1, STAT1, DTD2, YWHAZ, RSPH3, ANKS6, DYRK2, INKA1, PXN, C1QL4, FARSA, SF3A3, ASAH1, NUP160, ZNF543, MGAT5B, CBLN1, LARP4, LOH12CR2, AC147067.1, ENSG00000225760,
FNBP1L, ENSG00000279369, ROM1, LINC01929, TNRC6A, LYSET, ZNF511-PRAP1, TAOK3, ECI1, RPS17, CCT5, YLPM1, ENSG00000269139, PTPMT1, AFF1, LOC124900339, ST6GALNAC4, AFF4, DLX4, ZNF771, ZNF764, PLS1, FBXO11, JMJD7, LINC02762,
DNAJB5, PRCP, IRS2, TSPAN17, MRPS27, KBTBD11-OT1, BLVRA, EDC4, GLIS2, DHDDS, SPTB, KCNJ2, STYXL1, SMTN, ENSG00000261067, LOC105370921, SPAST, IMPA1, CRYZL1, CPED1, AF129408.1, AKR1A1, RSAD2, CFAP73, LRRC27,
TMEM37, TBL1X, SNX4, CDT1, VCF2, ARHGAP26, FAM120A, CDKL1, FBXL5, ENSG00000198211, ENSG00000245281, PNMT, ENSG00000244879, TSEN34, TTC4, VIRMA, TTL, HDAC7, TCP1, FPGT, PHOSPHO1, TBC1D25, USP2, ELF2, PLEKHH3,
ENSG00000105793, PRELID2, ZNF510, NCOA1, ANLN, SND1, ZNF639, PRR16, STIM2, CISD3, AC093503.1, FBXO27, ENSG00000271443, SLC2A10, TANGO2, KPNB1, AL691432.2, OLA1, SART1, YTHDF3, HDAC2, FAM47E-STBD1, CFAP97, GYPE, DUSP8,
ENSG00000215237, LMF1, STARD3NL, RNF220, GRM4, URGCP-MRPS24, TMEM183A, PLEKHG4, PALB2, RNU6-218P, TUBB4B, WDR43, FBXL13, CARD10, DNM2, PREP, STX11, BRD3OS, TDP2, MEST, AC027279.2, ARB2A, GADD45A, MAML3, AP1S3,
ELOC, PYGO2, PODNL1, TSGA10, PMS2P3, PPAN, CBX7, ICE1, MIR6089, CLASP2, C14orf93, ARRDC3, RLIM, PHC3, NRIP1, DUSP5, TIGD1, SRPRB, MSANTD2, RNU6-1, TFAM, DRAM2, TCF19, SLC38A1, HNRNPH1,
TPMT, DBNL, DDR1, GGPS1, KIF15, CCDC134, EFNA4-EFNA3, EML5, RHOG, SOCS3, ENSG00000279584, MRPS31, MRPL3, SEC22C, SRBD1, PPID, COQ9, LPGAT1-AS1, ZNF93, ZMYND19, COMMD5, LEPROTL1, MAP4K3, POLE3, IL10RB,
SLC39A4, IQUB, KCNQ1OT1, LIFR, CALR3, LRRC41, GNAI2, PPM1J, GTPBP4, RNF43, LIFR-AS1, PHTF2, PRODHLP, CEBPG, SLC25A10, SEZ6, AURKAIP1, LOC124904642, FZD4, WNK1, CTSA, EMC3, STARD5, LPIN1, LTBR,
LRRC37A6P, ENSG00000253819, ZNF546, RNF8, GMFG, MIS18BP1, UNC93B1, ACVR1B, ILF3-DT, TYMS, ZNF816-ZNF321P, ATP2A1-AS1, INTS1, LPIN3, AP001267.4, TP53RK, BEND6, RABEPK, RAB40C, GADD45G, SNRPE, RPS4XP16, UBA6-DT, YIPF4, ENSG00000176933,
RPL21, RBL2, OCRL, RBCK1, WDR31, PDP2, TP53BP2, GTF2A1-AS1, FGFR3, ZMYM5, AC084018.1, AREG, CPEB2-DT, MRPS25, ENSG00000228144, CCNE2, POLR1E, KDM3B, EMC8, WIZ, ZNF623, DIS3L2, MVB12A, AC009570.1, UBXN2A,
ENSG00000265008, ARID1A, TACC3, CEP55, LIMK2, SERHL, POLR2C, Z93241.1, TMBIM6, APEH, ECH1, C2CD3, MDN1, FASN, SPPL2A, RSBN1, AC078909.1, DDX55, KAT6A, AUP1, FBLN2, AC104472.1, INAFM1, PRRC2B, PIP4K2C,
P4HA1, TLE3, SYAP1, SLC25A20, SNORD104, PLAGL1, NOTUM, ATP5PD, PTP4A1, RBX1, DPH6, SIRAL1, ZNF789, RAD9A, SPC24, ATP1A1-AS1, HHEX, MICU2, CTNNBL1, KCTD19, MRPL9, ENSG00000254973, AKAP7, USPL1, CCNL1,
NR2F2, ENSG00000245750, RHBDD3, HNRNPH3, NCBP3, ZFAND5, DNMT3A, GDI1, CAPZA1, CHMP2A, PCSK9, CCDC126, NANOS1, PTPN18, CHCHD4, PPP1R12C, ADSL, ZNF83, CARD8, AEN, WDR41, LRRC36, PACS2, CNOT12, HPF1,
UBE2V2, TRIM24, SKP1, TXNDC11, CCT6P3, GAB2, MRPL18, GCC2, BEND7, ENSG00000215790, PRR5, IL5, TOR4A, STX16-NPEPL1, CXorf58, FAM162B, PIGH, MIR4757, ENSG00000258653, ALKBH7, ENSG00000272562, LYPLAL1-DT, IFT140, NFIC, POU2F2,
AC005486.1, ENSG00000244627, GLB1, ALKBH4, SGSM2, RNF145, BMF, LSM1, ACTR3C, SELENON, DOCK8, NALF1, LRRC58, ILF3, ENSG00000270982, SLC25A11, ZBTB4, C9orf43, ACP2, PHF21A, EXOSC3, RRAS, ENSG00000223478, ADAP1, NDUFA12,
PLBD2, AC027031.2, CLCN2, SYT5, CENPA, H2BC11, ANKMY2, RPL23AP7, ORAI1, NOXA1, MIR3681HG, TSKU, C3orf18, PPFIA1, PAQR3, MED8, CLCN3, RAC3, CENPB, CTSB, ANKRD37, FAM20B, RNF114, APLF, ANAPC4,
CCNYL1, RIT1, PRKCE, ST7L, PLEKHJ1, ENSG00000229988, SSBP2, ANKHD1-DT, DOCK3, VSIG10, ANK3, CYP20A1, SNCA-AS1, FZD5, MAP3K12, GDF2, FUBP1, LSM5, C2orf68, PCNX1, MPHOSPH9, NADK, CCPG1, ATXN2L, TMED3,
DIS3L-AS1, ELP2, PRKCB, SLC49A4, EIF2B5, QTMAN, EGFL7, TTC33, ATAT1, AKAP1, PSMA3-AS1, IFT74-AS1, TKT, RNF215, ZNF23, TPM3P9, NUDT16-DT, TRIM3, SMYD2, ZFTRAF1, DSTYK, EMILIN2, LOC124900372, KIDINS220, YME1L1,
CYB561, CPAMD8, GTPBP3, ENSG00000260778, B4GALT5, SSR4P1, ZC3H4, BLOC1S5, ATP2B4, NRSN2, EXOSC8, CERS5, DYNC2I2, PTPN23-DT, RARA, MPDU1-AS1, TPRG1L, ENSG00000215464, ENSG00000231920, SHOX2, VEGFB, ATAD2B, ANK1, DNAL1, CERCAM,
RTRAF, ATP8B3, VSTM4, SPAG17, ERI3, RNF213, ZNF329, AC133552.5, SCNN1G, SERP1, ISCU, DEUP1, OBSL1, SFXN2, NPC1, RPS10-NUDT3, GALNT2, ATP6V1G1, ORMDL1, AC010271.2, LOC124900179, INCA1, ATRN, COQ8A, AC008608.2,
ALS2, ANO8, PIF1, ACTR10, ZNF274, SMPD4BP, HBD, DPYD, TMEM18-DT, SAV1, DHODH, EIF3J, STAP2, RAD23A, ENSG00000253882, KANSL3, ROCK1P1, WSCD2, LRPPRC, AL512598.1, TMEM221, GALK2, CPSF2, PYCR1, ARMC9,
SARS1, SEPTIN7P9, RNF214, BPNT2, ZSCAN25, UBXN7, KIF21B, MRPS15, RPL15, SEC63, CLEC4OP, ATF7-NPFF, SLC38A12, ENSG00000263627, EIF1AX, ENSG00000238132, MARF1, MARCKSL1, MKLN1-AS, TASOR, MKLN1, NDUFV3, TIGAR, ENSG00000273724, LRRC7,
STK3, AL691403.2, TRAK2, LOC107986277, ZNF410, IFRD1, PTBP1, CENPU, KIF2A, CORO6, RPF2, LOC105370532, PGGHG, TTC23, BMS1, ENGASE, NBPF1, RN7SKP168, MAPDA, UFD1, COMTD1, ELMO1, ASCC2, WNT11, LUC7L2,
TIPIN, PSMG4, CHIC2, EIF2S3, GRK1, ENSG00000278822, FLVCR1, TRIM14, ENSG00000274322, ATP6V1FP1, PFKP, DHCR7-DT, RFC1, PPT2, Z99943.1, SLC30A7, MAPRE1, ANP32A, LOC102724135, MTMR4, DCAF5, EIF2A, ANKRD24, ENSG00000228015, ENSG00000272967,
DENND1A, PHYH, C8orf33, SLC27A4, WASL-DT, PDXK, BORA, NELFCD, MRPS23, MIR3913-1, HIPK1, NLK, CES2, EPS15-AS1, RPL7, BRD10, CHEK1, OBSCN-AS1, CDC42SE1, TPD52, MAN1B1, AL445685.1, MAML2, MED26, YTHDC2,
PTPRH, UBTF, VIRMA-DT, SLC14A1, DCUN1D3, ASPHD1, AP001269.4, GPRIN1, SVIL-AS1, LOC124904890, IGSF9, IFT74, LRRC20, C19orf73, RAP2A, ECE1, ABAT, OGFOD3, DICER1-AS1, PPP1R37, ENSG00000261595, ENSG00000277460, SLC2A4, SETMAR, FHIP1B,
CDC42, HSD11B1-AS1, GPN2, SCO1, SNAPC3, SGSH, IGF2BP2, CHAF1B, PIK3AP1, MEX3D, RPL17P41, AL031432.3, ZNF589, RHEB, TRAK1, MCM7, ENSG00000279824, NELFE, TEX261, ABCA5, PRRT2, CFLAR-AS1, SLC16A1, NRGN, TAF3,
MARK4, SIRAL2, AMPD3, UBQLN1, REPS2, TTC7A, CCDC63, TXN, ZFAND1, AAK1, RHPN1-AS1, MMP15, ZNF761, ORMDL3, SUN2, NXPH3, KIF27, IPO5, RFC2, C9orf78, HAUS2, EGLN3, YIF1B, METAP1D, USP37,
PIGA, IFNGR2, TMEM17, KAT5, DCLRE1B, HDLBP, FAM241A, CDC42EP3, ZNF529, SACS, USP36, TATDN1, C14orf39, MIR4453HG, CDS2, SNAPC2, ALDH5A1, RN7SKP175, STAT5B, PRELID1, JMJD7-PLA2G4B, C8orf76, LPAR5, DNMT3B, SP3,
DPH6-DT, CEMIP, ENSG00000260282, HECTD4, SPATS2, WEE1, AC092143.2, ENSG00000259251, JARID2, NDUFA7, MLF1-DT, ENSG00000271855, SLC6A8, GNB4, ADAM17, ZNF143, ENSG00000144455, LOC102724159, CD164, ENSG00000228327, ENSG00000213888, MACROH2A1, HDAC11-AS1, MKNK2, NSUN4,
PPOX, IARS1, ZBTB12, AC093512.1, ENSG00000256464, TSLIG3C, TSEN2, AC092953.2, FBXO22, MGAT4B, TAGAP-AS1, SYCP2, AC007834.1, DKC1, SEC24B, PACS1, MEF2A, LOC124901582, CENPT, MRPL40, HDAC3, PRPF6, MIR22HG, ZC3H6, NAA40,
NEURL1, AC091271.1, HNRNPA3, DTX2, FAM110A, MAP2K1, NDUFAF6, PIP4K2A, SUCLG2, ZNF202, OSER1-DT, PRECSIT, SZRD1, UBXN4, ST3GAL3, CISD1, PDE3B, ZNF341-AS1, ACOT13, CD99P1, PRKAR1A, GPANK1, ENSG00000283528, MTR, APH1A,
LEMD2, ELMOD1, LSM14B, CDK12, CCDC18, ENSG00000263884, OTUD4, PROKR1, ENSG00000267477, CPEB2, ENSG00000235945, WWC2, SYNJ2, GALNT18, FRG1-DT, ERBB3, TLK2, TGFBR3, WBP4, ALDH2, BTNL12P, C1orf56, MLEC, ENSG00000235189, ENSG00000226553,
INPPL1, SMARCAD1, NFATC4, NSMF, CDKN1B, MKRN2, DUSP28, CNBD2, GPR146, SLC43A1, RAB6B, TENT5A, PTPRB, CHST11, FBL, FRA10AC1, LENG8-AS1, TMEM248, NUP93-DT, ATPSCKMT, MIR223HG, LYRM4, AC105137.2, TEFM, MBD2,
TMEM123, TRAF3IP2-AS1, RTTN, AL513320.1, CSGALNACT2, CKAP2L, RASGEF1B, AC078846.1, INTS9, AC090630.1, FAM131A, LRRC59, ATP2A3, ENSG00000271040, MED25, PPP1R16A, THOC7, ENSG00000141858, TRAM2-AS1, SLC67A1, ZNF181, RBM15B, DIDO1, MAP2K7, ZFYVE21,
NR2C2AP, POFUT3, ENSG00000262660, TAF4B, ATF7IP2, CRLS1, EMP2, AP2A2, UBA7, VPS13D, PBX3, SMARCA4, AC092171.4, MILR1, NR4A2, TMEM177, CMTM3, ATL3, HMGCL, MAPT, RELL1, FMR1, PPHLN1, OPRL1, RNA5SP146,
TCP11L2, ENSG00000255517, KIAA1958, PLIN2, SHROOM1, AC139530.1, CEBPA, B4GALT1, LINC01703, IP6K1, ENSG00000271741, YAP1-DT, RP9P, CLINT1, API5, SLC7A5P1, IQCC, RDH10, ENSG00000227376, TWF2, SCMH1-DT, AC074099.1, PPP3CC, SLC12A6, CELF4,
TPT1, ENSG00000283623, ENSG00000227540, LOC105372705, SEC22A, MAK16, PROSER2, DNM1, WDR19, HEYL, OLFM2, HLCS, ITGA2B, BMPR1A, KCNK1, RPS12, SGO1, SATB2, ENSG00000273257, RUSC1, CCNY, ZBTB42, PFN1, RANBP9, GAREM1,
GOLGA8B, ZIC2, MIRLET7I, PDCD2, DYRK4, ACP5, EPB41L5, DGKH, HMGB1, SGK1, RPP14, TMEM198, GOLGA4, CDPF1, AL359711.2, LIMD2, CENATAC, IL40, BARHL1, ENSG00000258072, TOB2, CHML, OXTR, TMEM43, KANK2,
TAF4, AGRN, GCSAML, COL15A1, APC2, SLC46A3, SLC43A3, DMGDH, TSNAX-DISC1, TK1, SNX19, WTAP, ENTR1, GDPD5, RNF40, AC009061.1, SLEAR, SLC25A29, NIPBL, ZNF638, ENSG00000249673, CHRNA5, C12orf76, KDM4B, TEX9,
SENP2, ENSG00000244036, GPBP1L1, BCL2L11, LINC02361, RUNX2, RB1, CYB5D1, DYNLT2B, FAM86JP, NDST1, GPR157, ZCCHC2, C18orf32, SNX18, ILRUN-AS1, PON2, PEDS1, AP1S2, MBTPS1, TCIRG1, XPOTP1, ENSG00000269032, CEP95, USF2,
HBS1L, TSPYL2, LTBP2, MYD88, VCPKMT, ABCA7, ENSG00000272172, PPP3R1, GTF3C5, SGPP1, NR1H3, GABRQ, ENSG00000201533, ENSG00000283233, ENSG00000259461, HLTF, PTENP1-AS, MRC2, PITPNC1, PLAG1, MYO18B, G3BP2, TTC36-AS1, GEN1, EXOG,
MINDY1, FBXW5, BTBD3, UBE2D4, FLYWCH1, GMPS, AL022313.2, ENSG00000254678, SRSF8, MAST1, DAGLB, NR4A3, PALS2, CEMIP2, CDK17, MAF1, ETFA, PLXNB3, KBTBD6-DT, WDR70, IFT46, ENSG00000225039, HINFP, AC079305.3, CDC25B,
RAB11FIP5, NKILA, KDM6B, HOXC9, SHC4, C2orf92, IRAK4, SNRPA1-DT, H2BC7, COX20, CSMD1, STYX, CFAP298-TCP10L, CASKIN2, LCLAT1, STEAP1, NFKBID, PRKAA1, ENSG00000272853, PLVAP, KCNAB2, ZSWIM4, MARCHF7, NUBPL, SPIN1,
BRD1, C19orf47, MIB2, TAP1, COG1, AL356859.1, HSPE1-MOB4, ABHD6, NRAS, SPMIP4, PTTG1, RTBDN-AS1, ENSG00000277444, DUSP1, ECI2, NT5M, BTBD10, CNOT7, SLC39A7, NFE2L1-DT, NFU1, AC016957.2, PRKD2, ENSG00000279407, PLEKHF2,
SMAD7, ENSG00000258285, KDM3A, CAPRIN2, RGS9, ICAM4, MYO18A, MACIR, ACTR3, NSMAF, ATXN2, RNU4ATAC, ENSG00000226355, PFDN4, GCK, SHISA8, FBXO2, CTNNBIP1, LAMA5, AC022784.3, PFKFB3-AS1, GATM, NAB1, LOC124904917, IRF6,
ANKRD9, SRSF5, LOC124904701, CCDC117, NME4, CANT1, PSMG3, LRRC47, RGCC, COL6A4P1, PHLDA2, RNY3P11, ZSCAN31, LTN1, DBN1, ENSG00000237525, NKPD1, ZNF43, ZHX1-C8orf76, REV3L, COX18, VPS51, VWA8-AS1, DUS2, SSBP3,
ARRDC3-AS1, DISC1, MIF4GD, FGFR2, OPN3, PITPNM1, NXF1, EIF3G, DENND5B, PWWP3A, TBCD, FRG1, EPB42, AP001107.2, POLA1, SYS1, RETREG3, POFUT2, ENSG00000258017, RAVER2, PCYT1A, MIR3178, MGAT1, ENSG00000242337, ARV1,
TBKBP1, AL592431.2, THUMPD2, TBC1D17, HIF1A-AS3, ZCCHC7, ENSG00000230555, DEPDC7, NANOS3, DLG4, PRR36, RC3H2, TRA2B, FSD1L, AC068831.6, SFMBT2, PCOLCE, PANK2, ENSG00000278144, PRKACA, TBPL1, PTTG1IP, IKZF1, TOPBP1, KDM4A,
CPNE7, ENSG00000270761, ENSG00000280571, PHLDB1, TSSC4, FSAF1, RETREG2, ZBED5-AS1, PELP1-DT, RPL23AP79, GDE1, ENSG00000250129, USP9X, ZRSR2, CRTC1, MOSPD3, CKAP2-DT, ENSG00000278982, FNDC3B, ZBTB20, ENSG00000231770, HTRA2, EFHC1, MIS18A, SMARCE1,
RABL6, MAP3K3, KLHL12, CPLANE2, GPHN, TENT4A, AC090607.5, LINC03143, IDH3G, ZBED5, RREB1, CSNK1G3, PYROXD1, FAM53B, PRDX3, ZW10, PLP2, PAQR4, TM4SF19-AS1, ZNF768, MED29, TAF5L, TRNAU1AP, DCAF6, TIMM8A,
DHH-AS1, CD72, RAC2, EPB41L4B, LRRC57, THAP8, TMEM268, EXD3, PWWP2B, CEPT1, ACTR5, RPRD2, WIPI2, NPC2, METTL15, TSPAN14, ENSG00000275372, TEAD2, GP1BB, GNA11, CCNB1, SLC25A43, CCDC150, CLIP1, SEL1L3,
CD226, ZFP37, VWA1, MIMS1, ACAD11, EPB41L2, ALDH4A1, TBCCD1, METRNL, DLK2, AKAP17A, ATP6V0D1-DT, AC123595.2, HBQ1, LUCAT1, RASSF1-AS1, PMS2P4, ENSG00000253320, ELOA-AS1, MYRF, VARS1, DCAF16, ZBTB40, SLC35H1, ENSG00000267261,
NQO1, EFNA4, DNAAF1, HACE1, MAST3, ENSG00000260101, ENDOV, LMNB1, RAB8A, MTG1, CCDC127, TUBB6, GSR, SSH2, PHF13, TSR3, LINC01962, SCRN2, RPL13P5, CCZ1P1, AC114956.3, RALGDS, MICAL3, ACAD10, GNB1L,
KHDC1, EZR, MATN1-AS1, ZNF652, CIPC, NOC2L, AC010913.1, GPR75-ASB3, RHPN1, PRDM10, PPP1R2, ATP5PF, EHBP1L1, TGM2, MKI67, ZNF892, CEBPB-AS1, GPD2, EHD1, SRSF1, LIMD1, ENSG00000243501, RRN3, URI1, RNF34,
PPP2CB, COMMD1, CFAP161, RGS12, SNORA57, LEPROT, DPY19L2P3, YPEL3, SDE2, SUB1, ATP6V1A, CCDC91, MRPL53, GBE1, RNA5SP493, BCL7C, AP3M1, STK38, AL035420.3, AL161729.1, ENSG00000105889, PODXL2, FPGS, PISD, LMTK2,
POM121, LIPT2-AS1, TPI1, NFIA, TSNARE1, ZBTB17, CEP135, TM9SF2, PIGS, ENSG00000273249, EXTL3-AS1, ELK4, ENSG00000249738, IL18R1, MOSPD2, COMMD3, STX6, MPP1, B3GALNT2, CCND3, CTDSP1, IKZF3, RFESD, LRCH4, BAG6,
PRC1, MDH2, PVR, GORASP2, TRIP11, ENSG00000159216, MITF, PDE2A-AS1, MARCHF2, TRAPPC14, KLHDC2, FAT1, CFAP184, MLXIP, FPGT-TNNI3K, TRIB2, IST1, ENSG00000227946, PDCD5, RPL13A, ASIC4, ORAI2, MAP3K2, SAE1, AC093249.2,
CST3, DPH7, SIAE, TXNL1, GLRX3, CLCN6, PRDX4, ENSG00000233806, EIF2B4, ZBTB34, TRPM7, C11orf68, LYRM1, AKAP9, SFSWAP, PLPPR3, HEMGN, MIR202HG, CTPS1, TBC1D2, NOX1, ZNF232-AS1, AVPI1, AC107294.1, NCAM2,
SNRPD2, POFUT4, PINX1, RHOT2, MIR762HG, EBAG9, CHCHD10, ATG4D, LOC100130357, TIPRL, NSD1, H2AZ2-DT, SOCS2, ENSG00000279565, GLRX5, ZNF594-DT, KIFC3, SMYD4, TEPSIN, PNMA8A, ZDHHC17, DMD, CRTC2, FBXO34-AS1, MAP3K1,
IQCH-AS1, AC021549.1, PSMF1, RGL2, H3-3A, LCORL, ENSG00000260519, TOR1B, APBB1, AC092117.1, ADD2, MRNIP-DT, ZER1, CD82, PGM2, CEP83, AL033528.2, ENSG00000228043, C2orf42, SMIM29, YAE1, AL020997.2, ANKS3, MCM9, SMIM10L2A,
CALM3, FAM162A, ITSN2, GPBP1, UNKL, HIVEP1, ENSG00000230185, GFUS, DIS3L, AC010319.3, ABHD14B, ADRA2C, MRPS7, TTC17, SLC4A2, ARFGAP2, RUBCN, FHIP2A, ZNF333, AC005786.2, SLC4A7, ENSG00000272410, CREBBP, SLC35F5, RAB11B,
INTS6-AS1, C19orf12, VOPP1, BTG1, STXBP1, ENSG00000281311, ENSG00000239569, ATP5MC2, TMEM147-AS1, LRRC37A5P, MPHOSPH8, CRACR2A, LRSAM1, LRRC56, TRIP12, AC069148.1, ENSG00000272888, B4GALNT1, GNB1-DT, LMF2, POU2F1, RN7SL672P, PRICKLE3, FUCA2, IDE,
TM7SF3, CREM, USP20, RABL2A, RPSAP28, HAUS4, RPLP1, GLOD4, PRR7, ENSG00000278200, FABP5P3, ARHGEF11, GALNT7, CDH15, PPFIBP2, HSD17B4, NCBP1, NOS3, FARP2, BMP6, EDEM1, ARHGAP29-AS1, SUGT1P4-STRA6LP, STMP1, SNCA,
ZFP82, ZNF865, AL121906.1, KLHL27, ENSG00000226912, ZNF311, C8orf82, COPS7A, MIDEAS, ARHGAP12, MTCH2, RMP24, ENSG00000270604, NGRN, SPIRE2, HSPA5-DT, TIMM10, FGF14-AS2, DOK1, NOM1, AC034102.6, CUTALP, SRRM1, PLPBP, RBM11,
AP003119.3, ENSG00000280893, MARCHF6-DT, NDUFB1, SBNO2, AC090115.1, KIF1B, FLYWCH2, ENSG00000247699, FANCD2, HES1, NDUFV2-AS1, LIN28B-AS1, PPP1CC, SH3BGRL3, C1RL, NAA25, MPV17L2, SZT2, MRPL51, ATP13A2, BCL2L2, R3HDM4, FOXO3, PDE11A,
TRMO, SLC48A1, UCK1, DPP3, MICALL2, SKA1, PHETA1, RAB1B, RPP40, PMS1, RBM45, TCEA2, DDX46, GSTO2, ENSG00000265257, MIR1205, DLEU2, CCDC25, CNOT6L, PPP1R8, MAD2L1BP, XYLB, RAD52, ZNF692, DHRS13

Factor: CCNT2 (cyclin T2)
